GO term: mitochondrial transmembrane transport
Species: Homo sapiens
Database: Gene Ontology annotations
Description: The process in which a solute is transported from one side of a membrane to the other into, out of or within a mitochondrion.
Identifier: GO:1990542
Parent terms: is a mitochondrial transport; is a transmembrane transport
Child terms with annotated genes: carnitine shuttle (5); import into the mitochondrion (33); export from the mitochondrion (1); mitochondrial L-ornithine transmembrane transport (3)
Aspect: biological process
Evidence codes: IBA biological aspect of ancestor; IDA direct assay; IEA electronic annotation; IMP mutant phenotype; ISS sequence or structural similarity

Genes annotated directly (8):
- UCP2 (uncoupling protein 2): involved in, IMP PMID:24395786; IBA
- SLC25A40 (solute carrier family 25 member 40): involved in, IEA
- SLC25A39 (solute carrier family 25 member 39): involved in, IEA
- SFXN3 (sideroflexin 3): involved in, IDA PMID:30442778
- VDAC1 (voltage dependent anion channel 1): involved in, IDA PMID:38065946; IBA
- UCP1 (uncoupling protein 1): involved in, ISS; IBA; IEA
- VDAC2 (voltage dependent anion channel 2): involved in, IDA PMID:38065946; IBA
- SFXN2 (sideroflexin 2): involved in, IDA PMID:30442778

Genes annotated directly: involved in, IBA (4):
SFXN4 SFXN5 UCP3 VDAC3

Further genes annotated to more specific terms (40):
- ABCB10 (ATP binding cassette subfamily B member 10)
- CPT1A (carnitine palmitoyltransferase 1A)
- CPT1B (carnitine palmitoyltransferase 1B)
- CPT2 (carnitine palmitoyltransferase 2)
- DNAJC15 (DnaJ heat shock protein family (Hsp40) member C15)
- DNAJC19 (DnaJ heat shock protein family (Hsp40) member C19)
- DNLZ (DNL-type zinc finger)
- GRPEL1 (GrpE like 1, mitochondrial)
- GRPEL2 (GrpE like 2, mitochondrial)
- HSP90AA1 (heat shock protein 90 alpha family class A member 1)
- HSPA4 (heat shock protein family A (Hsp70) member 4)
- HSPA9 (heat shock protein family A (Hsp70) member 9)
- MPC1 (mitochondrial pyruvate carrier 1)
- MPC1L (mitochondrial pyruvate carrier 1 like)
- MPC2 (mitochondrial pyruvate carrier 2)
- PAM16 (presequence translocase associated motor 16)
- ROMO1 (reactive oxygen species modulator 1)
- SAMM50 (SAMM50 sorting and assembly machinery component)
- SFXN1 (sideroflexin 1)
- SLC25A15 (solute carrier family 25 member 15)
- SLC25A2 (solute carrier family 25 member 2)
- SLC25A20 (solute carrier family 25 member 20)
- SLC25A29 (solute carrier family 25 member 29)
- SLC25A38 (solute carrier family 25 member 38)
- THRSP (thyroid hormone responsive)
- TIMM17A (translocase of inner mitochondrial membrane 17A)
- TIMM17B (translocase of inner mitochondrial membrane 17B)
- TIMM21 (translocase of inner mitochondrial membrane 21)
- TIMM23 (translocase of inner mitochondrial membrane 23)
- TIMM23B (translocase of inner mitochondrial membrane 23 homolog B)
- TIMM44 (translocase of inner mitochondrial membrane 44)
- TIMM50 (translocase of inner mitochondrial membrane 50)
- TOMM20 (translocase of outer mitochondrial membrane 20)
- TOMM20L (translocase of outer mitochondrial membrane 20 like)
- TOMM22 (translocase of outer mitochondrial membrane 22)
- TOMM34 (translocase of outer mitochondrial membrane 34)
- TOMM40 (translocase of outer mitochondrial membrane 40)
- TOMM40L (translocase of outer mitochondrial membrane 40 like)
- TOMM7 (translocase of outer mitochondrial membrane 7)
- TOMM70 (translocase of outer mitochondrial membrane 70)
